Organism: Homo sapiens
Source: ChEA3 tissue library, adipose
Content: genes co-expressed with the factor in samples of this tissue

Co-expressed genes (300):
C8G, SPEM1, KRT17P5, MPO, RASAL1, MAEL, PYDC1, WFDC9, C6orf118, RP3-369A17.6, CTD-2026G22.1, RP11-169K16.8, RNF183, MROH2B, AC002985.3, RP5-874C20.8, NT5C3AP1, DLGAP3, TCN1, EPX, VWA2, RBM11, ZIM2, YWHABP2, LYLDT1,
RP11-1365D11.1, RPL28, NLRP6, CPSF4L, GAL3ST1, CATSPER3, GABRD, CEACAM5, DHX40P1, GYPA, RIBC1, CANX, GFRA3, PMF1-BGLAP, CFAP65, CHURC1-FNTB, CCDC62, PTPN5, PRRG2, VASP, APOBEC3H, AQP7P3, SMIM5, ABLIM2, YBX3,
FCN3, ARPC4-TTLL3, TSKS, RBAK-RBAKDN, TBATA, TRPC3, RPS16, ART5, AC008074.1, SLC8A3, CXCL13, INMT-MINDY4, AURKC, ALDH3A1, SH2D2A, EIF1, MTMR14, LY75-CD302, SH2D4B, AC002310.11, HSF2BP, TMIGD3, CCNP, CFAP61, TERF2,
TNNT3, ADAMDEC1, APOC3, SDCBP, SWSAP1, HAUS8, SPMIP6, CD177, RSPO2, WNK3, PLEKHA4, BATF, KIF17, TMEM40, RHOA, SKOR1, IGLV8-61, LOC102724594, LIPT2, CACNA2D2, AC074141.1, EBF4, LRRC56, PSORS1C1, AK7,
GMDS, ZBTB49, P2RY2, MDH1B, LAMC3, LYPD3, ADGRF2P, PKIG, CCDC163, ZSWIM5, RAP1A, CFAP57, GRIK3, TLE6, ZHX1-C8orf76, TTLL10, ZNF833P, PSME1, ATP8B3, TRAF3IP2, LENG1, SYS1-DBNDD2, MAP7D1, GOLGA8K, S100A6,
MTCL3, CFAP20DC, CRACDL, ABC12-47964100C23.1, ATP6V0C, SLC4A1AP, STX4, VIL1, CATSPER2P1, PRPH, ELL3, PCSK4, NRAP, RHOC, DGKG, S100A2, CTD-2583A14.10, RP11-468E2.4, ZNF622, ETV7, ZNF852, MYH9, THRAP3, TRAIP, PCGF2,
TDRD1, MORN1, IL34, AGMO, RPGR, TESC, RP11-578F21.6, RPH3A, KIF19, FIP1L1, NAE1, AKAP8, CCDC47, CHD4, NYAP1, NSMCE1, GEM, FXYD6-FXYD2, KIF5A, KRT77, PARD6A, OIP5, SNRPD2, AC068533.7, BST2,
GGT5, SAFB, IL12RB2, JPH1, CDKN3, LRRC23, RP11-793H13.10, SPAG7, CCDC120, TG, PIWIL4, DNAAF11, KHK, BMX, GRIK5, CCDC159, MAT2B, TYROBP, RALBP1, ZNF222, FMNL3, ZNF143, TMEM59, DRP2, SHF,
ALKAL2, ZFP91-CNTF, MIER1, COP1, ZNF530, CASC3, ZNF221, MST1R, SPEF1, ZMAT2, SAXO4, TMEM39B, SCNN1G, SPIN2A, MPP2, ZDHHC1, OVGP1, TAC1, TOR1AIP1, ZNF346, ZNF846, GTF3C6, SHLD1, PABIR3, ABI3,
ZMYND15, KRABD1, TNS4, SAAL1, WSCD1, RP11-762I7.5, ZNF576, SGF29, ZNF670, WDR83, ZNF764, TOP1MT, LAMTOR2, LMTK1, CCDC15, ADGRB3, ILKAP, ZFP37, CCDC9, CD244, PARN, DDRGK1, ADM, CCDC157, PRCC,
NCAPH2, SMARCA4, RP11-343C2.11, RAD23A, GS1-124K5.2, CREB3L4, EPN1, DHRS13, IFT54, DNAH9, RNF122, SPRY2, PES1, KCNQ4, TSPAN1, SPTA1, LIX1L, TMEM176B, ASB9, NOS3, SLC37A1, SPA17, ZMYND10, SF3B2, PRMT1,
ZFP69, TMPRSS4, FCHO1, TDRKH, GORASP2, USP11, MTM1, SLC15A2, CD1D, CNNM3, ANP32B, WBP2, NT5M, ABRAXAS1, PADI4, STIMATE-MUSTN1, NRIP2, ARHGEF19, FUBP3, PHOSPHO2, PPFIA2, SERPINF2, RBM19, RFT1, SHROOM2

Transcription factor: AIRE (autoimmune regulator)
